Organism: Homo sapiens
Source: DSigDB
Evidence: text mining of abstracts

Genes named with it (3):
- POTEF (POTE ankyrin domain family member F): PMID 20714499, 21143319, 22492972, 22492972, 24205216, 23087049
- CSF2 (colony stimulating factor 2): PMID 23070802, 24895567, 23692070, 23265578, 20533135, 20502770
- CYREN (cell cycle regulator of NHEJ): PMID 24210308, 24427660, 22651248, 21705558, 23999887, 22980764

Compound: latrunculin a
